# LATS2 (large tumor suppressor kinase 2)

Organism: Homo sapiens
Source: KEA3, Cheng.PPI library
Content: binding partners compiled by Cheng and colleagues

Interacting proteins (20):
- MOB3B (MOB kinase activator 3B)
- ELAVL1 (ELAV like RNA binding protein 1)
- MDM2 (MDM2 proto-oncogene)
- LATS1 (large tumor suppressor kinase 1)
- YWHAG (tyrosine 3-monooxygenase/tryptophan 5-monooxygenase activation protein gamma)
- MOB4 (MOB family member 4, phocein)
- MOB1A (MOB kinase activator 1A)
- AJUBA (ajuba LIM protein)
- AURKB (aurora kinase B)
- CHEK2 (checkpoint kinase 2)
- STK3 (serine/threonine kinase 3)
- HSP90AA1 (heat shock protein 90 alpha family class A member 1)
- CHEK1 (checkpoint kinase 1)
- MOB3A (MOB kinase activator 3A)
- MOB1B (MOB kinase activator 1B)
- MOB3C (MOB kinase activator 3C)
- PPP1R13B (protein phosphatase 1 regulatory subunit 13B)
- AURKA (aurora kinase A)
- WWC1 (WW and C2 domain containing 1)
- YAP1 (Yes1 associated transcriptional regulator)
